Transcription factor: MZF1 (myeloid zinc finger 1)
Species: Homo sapiens
Database: ChEA3 tissue library, osteoblast
Content: genes co-expressed with the factor in samples of this tissue

Co-expressed genes (300):
RP4-800G7.2, RSRP1, NSUN5P1, BTBD19, EZH1, TTLL3, AP1G2, INTS3, EME2, MAN2C1, ZNF767P, PKD1P6, PKD1P1, IDUA, TUBGCP6, NPIPA1, SUPT7L, APBB3, AHSA2P, ZNF862, RABL2A, CCNL2, LENG8, AP000347.2, ACAD11,
GLI4, OGT, PILRB, TRIM66, MYL5, HSF4, CSAD, ADAMTS13, WASH5P, SEC31B, MAPK8IP3, ACCS, RBM5, PHYKPL, ASIC3, RP13-104F24.1, MICALL2, CCDC154, NEIL1, THTPA, PARP6, GPT, LCAT, RABL2B, RHBDL1,
HCN3, RPL32P3, AF011889.5, ZNF117, ANKZF1, D2HGDH, CCDC78, HOOK2, SPPL2B, TMEM63A, SLC12A4, NDST2, PLXNB2, ZNF692, CLK2, TTC14, ZNF251, PKD1, ACAD10, ZNF337, FHIP1B, STAG3L2, PABPC1L, ZNF276, NBPF11,
STX16, SGSM2, EP400P1, TNK2, TTC21A, RP11-949J7.8, AGAP6, ECHDC2, YJEFN3, TRIM52, DENND6B, NXF1, CH17-5A7.1, ZNF224, RHBDF1, ZNF577, LAT, ZBTB48, FADS3, DYNLT4, GTF2IP20, STAG3L5P, FLYWCH1, FAM156A, LTB4R2,
CROCC, SLC25A27, MST1, RP11-5A19.5, STAG3, MAST2, ZSCAN18, DTX3, MKNK1, PACS2, SMG1P7, RP11-574K11.31, SLC23A3, CDK5RAP3, RNPC3, ABCC5, KHDC4, RP13-104F24.3, ELMOD3, RECQL5, TMPRSS9, TUBG2, TBC1D3L, DCAF8, AC138969.4,
NBPF12, CALCOCO1, HERC2P9, LTB4R, FAM193B, ZNF514, RP11-1212A22.4, DNAH1, RP5-966M1.6, PIGG, PNISR, GABBR1, WSB1, QRICH2, ARMH1, ZNF83, ZGLP1, RP11-419C5.2, CREBZF, DMWD, LUC7L, MRNIP, ITIH4, CCDC191, PHLDB1,
EDA2R, FAM219B, SPATA18, SCAND2P, CALML6, GOLGA8N, PAN2, MMP25, TMEM175, SRSF5, CATSPERH, MAST3, HDAC10, RP11-958N24.1, ZNF783, NBPF15, STK36, TEPSIN, NBR2, RP11-206L10.2, WDR27, VAMP1, ACAP3, NRBP2, ABCD4,
POGZ, RGL4, MST1P2, SLC25A37, GCNA, RRN3P1, ACAD8, FBXL8, TEN1-CDK3, RBM39, GTF2IP12, FBF1, USP35, TMEM234, SETD4, GOLGA8B, GBA1LP, ERV3-1, S100A1, SLC2A11, NISCH, PLXNA3, LIME1, POLN, TMEM80,
UBAP1L, AMT, DMPK, INHA, RP11-33O4.2, SLC46A3, KLC1, AGAP5, MAMDC4, CCNL1, STK11IP, KIFC2, VARS2, UBE2G2, GARIN1A, HERC2P2, ADCY6, IFFO1, ALS2CL, TBC1D3B, RBM6, CYP2D6, FCSK, GIGYF1, IQCN,
NPDC1, NHLRC3, SPIN3, ABCA2, IFITM10, DXO, HEMK1, DNHD1, CCDC159, RP11-927P21.5, CRMP1, SPG7, BDH2, GTPBP2, KHNYN, SPATA20, PTPRM, STAG3L3, CELF6, SLC26A10P, MAN2A2, CLDN15, SYNE4, LRRC37A3, KCTD7,
MEGF6, IL18BP, ZNF875, LPAR2, P4HTM, PPIP5K1, PLA2G6, RP11-1212A22.1, TMEM198B, DGKQ, LZTR1, RBM33, BBS1, TBC1D20, SH2B1, LMNTD2, SFSWAP, MST1L, AJM1, SNRNP70, ABCC10, C3orf62, CHKB, FAM231D, AC234582.1,
EVC, PLXNA1, SRSF6, SIRT7, TAFAZZIN, TRPV1, IKBKB, POLR1HASP, ZNF528, TP53BP1, TECPR1, COLQ, RP11-384K6.6, PAQR6, TEP1, MBD6, ZFTRAF1, AGAP4, DDX17, VPS9D1, ARSA, TTC17, CBFA2T2, CROCCP3, WASH6P
